microRNA set: catecholamine metabolic process (GO:0006584)
Species: Mus musculus
Database: miEAA, GO Annotations indirect mature

microRNAs (10):
mmu-miR-122-5p, mmu-miR-124-3p, mmu-miR-15a-5p, mmu-miR-1b-5p, mmu-miR-466b-3p, mmu-miR-466c-3p, mmu-miR-466f-3p, mmu-miR-466m-3p, mmu-miR-466o-3p, mmu-miR-466p-3p
